# regulation of endothelial tube morphogenesis

Organism: Gallus gallus
Source: Gene Ontology annotations
Aspect: biological process
Evidence codes: IEA electronic annotation

Any process that modulates the frequency, rate or extent of endothelial tube morphogenesis.

Genes annotated directly (2):
- ADAMTS12 (ADAM metallopeptidase with thrombospondin type 1 motif 12): involved in, IEA
- FOXP1 (forkhead box P1): involved in, IEA

Identifier: GO:1901509
Parent terms: is a regulation of morphogenesis of an epithelium
Regulates: regulates endothelial tube morphogenesis
